positive regulation of T cell differentiation
Sus scrofa, Gene Ontology annotations

Any process that activates or increases the frequency, rate or extent of T cell differentiation.

Identifier: GO:0045582
Synonyms: positive regulation of T lymphocyte differentiation; positive regulation of T-cell differentiation; positive regulation of T-lymphocyte differentiation; up regulation of T cell differentiation; up-regulation of T cell differentiation; upregulation of T cell differentiation
Parent terms: is a regulation of T cell differentiation; is a positive regulation of lymphocyte differentiation; is a positive regulation of T cell activation
Regulates: positively regulates T cell differentiation
Child terms with annotated genes: positive regulation of T cell differentiation in thymus (4); positive regulation of memory T cell differentiation (2); positive regulation of cytotoxic T cell differentiation (2); positive regulation of gamma-delta T cell differentiation (1); positive regulation of regulatory T cell differentiation (9); positive regulation of alpha-beta T cell differentiation (19); positive regulation of pro-T cell differentiation (1)
Aspect: biological process
Evidence codes: IEA electronic annotation

Genes annotated directly: involved in, IEA (9):
ZMIZ1 GATA3 RAG1 CD27 MDK ZBTB1 IL4 XBP1 RHOH

Further genes annotated to more specific terms (33):
VNN1, RHOA, TGFB1, MALT1, AMBRA1, RARA, SOX4, ANXA1, FOXP3, NKAP, NFKBIZ, SOX12, CBFB, KLHL25, PCK1, ZBTB16, RUNX3, ZBTB7B, GLI3, IL18, IHH, DUSP10, SART1, AP3B1, RASGRP1,
TNFSF9, BRD2, EP300, FOXO3, KAT5, SHH, IL23A, IL4I1
